Set: VIM
Organism: Homo sapiens
Source: Harmonizome dataset Hub Proteins Protein-Protein Interactions
Set type: hub protein
Association: protein-hub protein associations from aggregated protein-protein interaction data
Measurement: association by data aggregation
vimentin. This gene encodes a member of the intermediate filament family. Intermediate filamentents, along with microtubules and actin microfilaments, make up the cytoskeleton. The protein encoded by this gene is responsible for maintaining cell shape, integrity of the cytoplasm, and stabilizing cytoskeletal interactions. It is also involved in the immune response, and controls the transport of low-density lipoprotein (LDL)-derived cholesterol from a lysosome to the site of esterification. It functions as an organizer of a number of critical proteins involved in attachment, migration, and cell signaling. Mutations in this gene causes a dominant, pulverulent cataract.[provided by RefSeq, Jun 2009] (NCBI Entrez Gene Database, 7431)
Link: http://www.ncbi.nlm.nih.gov/gene/7431

Genes (179):
OSBP2, COPS6, NIF3L1, APIP, LRIF1, ARMCX2, IVNS1ABP, RELA, ATN1, TRADD, KIF15, SUMO2, CATSPERT, KIAA0408, SVIL, PIAS4, ROCK2, PRKDC, PPHLN1, PSMA1, PRKCE, BFSP1, PAK1, YWHAZ, ZHX1,
MICAL1, TJP1, PRKCB, STX1A, DYNLL1, ROCK1, PAK2, PLK1, NFKB1, ZNF384, CAMK2A, UTP14A, BRD1, CDK1, CDH5, LMNB1, ARRB1, GABARAPL2, MDM2, RAB8B, HABP4, GFAP, HAP1, CRCT1, CHD3,
NEFL, MAPT, MOS, TXN, PPL, XRCC4, PSME1, NOC4L, SH3YL1, PSMD7, TRIM29, MAP3K3, ITGB4, ARRB2, ING5, GOPC, KAT7, YWHAG, PKP1, SETDB1, AURKB, CASP6, GABARAP, PKD1, DNM1L,
CASP8, RAD23A, TNFRSF14, VIM, RIF1, UPP2, ACTA1, CASP3, SRRT, PRKACB, TRIM28, AKT1, PRKCA, WBP11, SYN1, SLC25A6, MAP1LC3A, YWHAE, CDK5, RIPK2, MAP3K1, PRKACA, RERE, CDK2, VCL,
DCTN1, SUMO3, SLC27A6, UPP1, MAP1LC3B, TCHP, TNFRSF1B, DPPA4, KRT20, ATM, ITGB3, MAN2A2, PRKG1, NME2, MAFG, SLC2A4, NUP85, SMAD3, RABAC1, DEFB1, RAD51, TSGA10, CASP9, MGMT, GZMB,
KITLG, DSP, HNF1A, MAPKAPK2, CASP7, CAPN1, NFATC2, CREB1, RPS6KA3, CEP126, IKBKG, PKN1, PECAM1, MEN1, COL4A1, SERBP1, SPTAN1, SPART, SH3GL3, FUBP1, FABP4, ELN, PDLIM1, MRPL44, PUF60,
LORICRIN, GABARAPL1, YAE1, CHRNA7, TTR, TUBGCP4, HMG20B, ENTR1, RAD23B, DIS3L2, SIRT6, ALDOA, SQSTM1, RBM48, IRS1, SRRM2, RIPK3, ACTB, CRMP1, ESR2, PLEC, TRIOBP, ABLIM1, RIBC2, CAMK2D,
FAM107A, PLA2G4A, BHLHE40, TRIM16
